Set: Split-Hand/Foot Malformation
Species: Homo sapiens
Database: Harmonizome dataset DisGeNET Gene-Disease Associations
Link: https://www.disgenet.org/browser/0/1/0/C1838652
Set type: disease
Association: gene-disease associations curated from genetic association studies
Measurement: genetic association by data aggregation from genome-wide association and other genetic association studies

Genes (47):
UVRAG, BHLHA9, SPEN, JAG2, SUMO2, PORCN, UBA2, CISD3, SHH, ANOS1, PIN1, UGT8, SEM1, SNX3, FGFR1, RUNX2, WNT10B, LRP6, INSIG2, DLX3, FGF8, TP63, MID1, EVX2, FBXO8,
FBXW4, QTRT1, IGF2, RAC1, RALB, RANGAP1, UBE2I, CDH3, INHBB, CKAP4, NOTCH1, FGFR2, DLX5, USP14, GRB2, CDKN1C, TP53, GLI2, DLX6, RPE65, BTRC, SUFU
